# presynaptic active zone cytoplasmic component

Organism: Drosophila melanogaster
Source: Gene Ontology annotations
Aspect: cellular component
Evidence codes: IBA biological aspect of ancestor; IDA direct assay

A specialized region below the presynaptic membrane, characterized by electron-dense material, a specialized cytoskeletal matrix and accumulated (associated) synaptic vesicles.

Genes annotated directly (5):
- brp (bruchpilot): is active in, IBA
- Fife (fife): is active in, IBA
- Rbp (RIM-binding protein): is active in, IDA (part of neuromuscular junction) PMID:22174254
- RhoGAP100F (Rho GTPase activating protein at 100F): is active in, IDA (part of neuromuscular junction) PMID:20176924
- Rim (Rab3 interacting molecule): is active in, IBA

Further genes annotated to more specific terms (4):
- Bsg (Basigin)
- Git (G protein-coupled receptor kinase interacting ArfGAP)
- stnB (stoned B)
- Ten-a (Tenascin accessory)

Identifier: GO:0098831
Synonyms: cortex of presynaptic active zone; presynaptic zone cortex
Parent terms: is a cell cortex region; part of presynaptic active zone
Child terms with annotated genes: cytoskeleton of presynaptic active zone (8)
